Organism: Canis lupus familiaris
Source: Gene Ontology annotations
Aspect: biological process
Evidence codes: IBA biological aspect of ancestor; IEA electronic annotation

Genes annotated directly: involved in, IEA (32):
PMEPA1 EMILIN1 PRDM16 WFIKKN1 LDLRAD4 CD109 CIDEA BCL9L SPRED1 STRAP IL17RD SPRED2 SKOR2 FBN2 ASPN CILP SMAD6 STUB1 ADAMTSL2 SMAD7 PIN1 FBN1 LOC612523 SMURF1 USP15
ZBTB7A WFIKKN2 PDPK1 HTRA3 LEMD3 GDF15 BAMBI

Genes annotated directly: involved in, IBA; IEA (4):
FAM89B, SKIL, VASN, SKI

GO term: negative regulation of transforming growth factor beta receptor signaling pathway
Any process that stops, prevents, or reduces the frequency, rate or extent of any TGF-beta receptor signaling pathway.
Identifier: GO:0030512
Synonyms: down regulation of transforming growth factor beta receptor signaling pathway; down-regulation of transforming growth factor beta receptor signaling pathway; downregulation of transforming growth factor beta receptor signaling pathway; negative regulation of TGF-beta receptor signaling pathway; negative regulation of TGFbeta receptor signaling pathway; negative regulation of transforming growth factor beta receptor signalling pathway
Parent terms: is a regulation of transforming growth factor beta receptor signaling pathway; is a negative regulation of transmembrane receptor protein serine/threonine kinase signaling pathway
Regulates: negatively regulates transforming growth factor beta receptor signaling pathway
